# Dihydroceramide

Organism: Homo sapiens
Source: Enrichr library Metabolomics Workbench Metabolites 2022
Set type: enzymes and proteins linked to a metabolite
Resource: https://www.metabolomicsworkbench.org/

Genes (9):
ASAH1 ASAH2 CERS1 CERS2 CERS3 CERS5 CERS6 DEGS1 DEGS2
